Organism: Drosophila melanogaster
Source: Gene Ontology annotations
Aspect: molecular function
Evidence codes: IBA biological aspect of ancestor; IDA direct assay; IEA electronic annotation

Genes annotated directly (1):
- Mfe2 (peroxisomal Multifunctional enzyme type 2): enables, IDA PMID:21320074; IBA; IEA

GO term: (3R)-3-hydroxyacyl-CoA dehydrogenase (NAD+) activity
Catalysis of the reaction: a (3R)-3-hydroxyacyl-CoA + NAD+ = a 3-oxoacyl-CoA + NADH + H+.
Identifier: GO:0106386
Synonyms: (3R)-hydroxyacyl-CoA dehydrogenase (NAD) activity; (3R)-hydroxyacyl-CoA dehydrogenase (NAD+) activity
Parent terms: is a oxidoreductase activity, acting on the CH-OH group of donors, NAD or NADP as acceptor
